# intermediate filament (GO:0005882)

Organism: Caenorhabditis elegans
Source: WormEnrichr library GO Cellular Component 2018
Set type: genes annotated to a Gene Ontology cellular component

Genes (9):
ifa-1, ifa-4, lmn-1, mua-3, mup-4, pak-1, unc-84, vab-10, vab-19
